# Renal vesicle & comma-shaped body, Kidney

Organism: Homo sapiens
Source: singleCellBase
Tissue: Kidney

Markers, PMID 30789893 (7):
PAX8, DLL1, JAG1, LHX1, PAX2, SFRP2, WNT4

Papers: Single-cell transcriptomics reveals gene expression dynamics of Human fetal kidney development
